GO term: 1-acylglycerophosphoserine O-acyltransferase activity
Species: Arabidopsis thaliana
Database: Gene Ontology annotations
Description: Catalysis of the reaction:a 1-acyl-sn-glycero-3-phospho-L-serine + an acyl-CoA = a 1,2-diacyl-sn-glycero-3-phospho-L-serine + CoA.
Identifier: GO:0106263
Parent terms: is a acyltransferase activity, transferring groups other than amino-acyl groups
Aspect: molecular function
Evidence codes: EXP inferred from experiment; IEA electronic annotation

Genes annotated directly (4):
- LPLAT1 (MBOAT (membrane bound O-acyl transferase) family protein): enables, EXP PMID:18154737; IEA
- LPLAT2 (MBOAT (membrane bound O-acyl transferase) family protein): enables, EXP PMID:18154737; IEA
- AT1G80950 (Phospholipid/glycerol acyltransferase family protein): enables, EXP PMID:19445718; IEA
- AT2G45670 (calcineurin B subunit-like protein): enables, EXP PMID:19445718; IEA
